# carcinoma, hepatocellular; liver neoplasms

Organism: Homo sapiens
Source: Harmonizome dataset GAD Gene-Disease Associations
Set type: disease
Association: gene-disease associations curated from genetic association studies
Measurement: genetic association by data aggregation from genome-wide association and other genetic association studies

disease cluster belonging to disease group cancer (Genetic Association Database)

Genes (33):
GSTT1, GSTO1, TP53, MTHFR, ALDH2, ABCC1, CXCL12, GSTA4, HLA-DRB1, GSTM3, DLC1, NQO1, HLA-DQB1, GSTM2, PTGS2, CDC6, MIR146A, DNMT3B, FGFR4, ADH1B, MTRR, CTNNB1, IL1B, GSTM1, JAK1,
TNF, PTCH1, CXCR4, GSTA1, IL1A, GSTO2, XRCC1, GSTP1
